Regulon: AT4G37180 binding targets
Species: Arabidopsis thaliana
Database: Plant Cistrome DAP-seq (O'Malley et al. 2016)
Family: G2like
Product: Homeodomain-like superfamily protein
GEO sample: GSM1925299
Assay: DAP-seq on PCR-amplified, unmethylated leaf genomic DNA
Peaks: 5716
Target rule: peak summit from 1,000 bp upstream to 200 bp downstream of the gene start

Genes with a peak near their start (1552):
A/N-InvB, AAP8, AAR3, AAT, ABC4, ABCC5, ACHT3, ACR10, ACR4, ACR6, ACS10, ADH1, AGD11, AGL105, AGL75, AGL97, AGO9, AGP22, AGT2, AHA10, AHP3, ALDH10A9, ALN, AMT1;4, AMT1;5,
ANNAT3, AO4, APC2, APG7, APK4, APO2, APRL7, APT5, ARAB-1, ARF16, ARF4, ARFB1A, ARO3, ARPC1B, ARR15, ARR4, ASN3, AT1G01130, AT1G01240, AT1G02110, AT1G02630, AT1G02870, AT1G03365, AT1G03650, AT1G05510,
AT1G05520, AT1G05894, AT1G06149, AT1G06645, AT1G06830, AT1G06900, AT1G07440, AT1G08005, AT1G08040, AT1G08580, AT1G09245, AT1G09640, AT1G09680, AT1G10000, AT1G10120, AT1G10780, AT1G11480, AT1G11490, AT1G11500, AT1G12290, AT1G12470, AT1G12660, AT1G12800, AT1G12805, AT1G12810,
AT1G12938, AT1G13200, AT1G13810, AT1G13920, AT1G14710, AT1G15120, AT1G15230, AT1G15240, AT1G16020, AT1G16445, AT1G16480, AT1G16810, AT1G17147, AT1G17500, AT1G17790, AT1G17860, AT1G17930, AT1G18410, AT1G18420, AT1G18550, AT1G18773, AT1G18820, AT1G19110, AT1G19210, AT1G19460,
AT1G19620, AT1G19750, AT1G20225, AT1G20735, AT1G20790, AT1G20940, AT1G21327, AT1G21380, AT1G21738, AT1G21835, AT1G22470, AT1G22610, AT1G22800, AT1G23110, AT1G23120, AT1G23140, AT1G23160, AT1G23350, AT1G23600, AT1G23610, AT1G23640, AT1G23650, AT1G23770, AT1G24230, AT1G24320,
AT1G24440, AT1G25550, AT1G26200, AT1G26400, AT1G26580, AT1G26640, AT1G26650, AT1G26771, AT1G26773, AT1G27070, AT1G27090, AT1G27550, AT1G28240, AT1G28500, AT1G28530, AT1G28640, AT1G28770, AT1G28780, AT1G29140, AT1G29180, AT1G29830, AT1G30070, AT1G30290, AT1G30300, AT1G30455,
AT1G30470, AT1G30690, AT1G30800, AT1G30880, AT1G31910, AT1G31950, AT1G31990, AT1G32375, AT1G32950, AT1G33055, AT1G33415, AT1G33480, AT1G33900, AT1G33910, AT1G34041, AT1G34050, AT1G34060, AT1G34070, AT1G34480, AT1G34770, AT1G35320, AT1G35610, AT1G36070, AT1G36095, AT1G43600,
AT1G45160, AT1G45165, AT1G48040, AT1G48090, AT1G48580, AT1G48950, AT1G49015, AT1G49220, AT1G49475, AT1G49700, AT1G50100, AT1G50110, AT1G50880, AT1G51380, AT1G52330, AT1G54020, AT1G54575, AT1G54840, AT1G54880, AT1G55200, AT1G55546, AT1G56350, AT1G56630, AT1G58025, AT1G59725,
AT1G60070, AT1G60230, AT1G60340, AT1G60370, AT1G61400, AT1G61415, AT1G61780, AT1G61790, AT1G61860, AT1G62210, AT1G62420, AT1G63100, AT1G63660, AT1G64100, AT1G64370, AT1G64830, AT1G64840, AT1G65483, AT1G65720, AT1G66060, AT1G66210, AT1G66300, AT1G66310, AT1G66780, AT1G67150,
AT1G67170, AT1G67455, AT1G67460, AT1G67470, AT1G67620, AT1G67870, AT1G67890, AT1G68180, AT1G68300, AT1G68670, AT1G69340, AT1G69510, AT1G69520, AT1G70030, AT1G70209, AT1G70350, AT1G70360, AT1G70505, AT1G71000, AT1G71060, AT1G71140, AT1G71410, AT1G72480, AT1G72620, AT1G72645,
AT1G72900, AT1G73580, AT1G73600, AT1G74220, AT1G74250, AT1G74330, AT1G74510, AT1G74730, AT1G75360, AT1G75620, AT1G76290, AT1G76350, AT1G76640, AT1G77138, AT1G77570, AT1G77620, AT1G78020, AT1G78400, AT1G78840, AT1G78990, AT1G78995, AT1G79130, AT1G79190, AT1G80130, AT2G01010,
AT2G01023, AT2G01275, AT2G01610, AT2G02148, AT2G02520, AT2G03180, AT2G03630, AT2G04045, AT2G04220, AT2G05420, AT2G05600, AT2G06020, AT2G07290, AT2G07362, AT2G08986, AT2G09795, AT2G12977, AT2G13272, AT2G14255, AT2G15110, AT2G15340, AT2G15360, AT2G15500, AT2G15560, AT2G15710,
AT2G16030, AT2G16040, AT2G16050, AT2G16250, AT2G16595, AT2G17140, AT2G17695, AT2G17710, AT2G17880, AT2G18240, AT2G19260, AT2G19270, AT2G19340, AT2G19350, AT2G19920, AT2G20010, AT2G20210, AT2G20453, AT2G20500, AT2G20590, AT2G21550, AT2G21930, AT2G22030, AT2G22100, AT2G22110,
AT2G22120, AT2G22400, AT2G22590, AT2G22620, AT2G22750, AT2G22960, AT2G23390, AT2G24020, AT2G24250, AT2G24370, AT2G24380, AT2G24390, AT2G24780, AT2G25500, AT2G25510, AT2G26860, AT2G27260, AT2G27505, AT2G27630, AT2G27720, AT2G27770, AT2G28330, AT2G28430, AT2G28440, AT2G28620,
AT2G29430, AT2G29770, AT2G29820, AT2G29970, AT2G30000, AT2G30120, AT2G30380, AT2G30530, AT2G30540, AT2G31271, AT2G31490, AT2G31710, AT2G31945, AT2G32050, AT2G32500, AT2G32580, AT2G33260, AT2G33420, AT2G33710, AT2G33760, AT2G33815, AT2G33960, AT2G33970, AT2G34380, AT2G34400,
AT2G34740, AT2G35140, AT2G36140, AT2G36145, AT2G36261, AT2G36500, AT2G36632, AT2G36670, AT2G37050, AT2G37195, AT2G37420, AT2G37510, AT2G37840, AT2G37880, AT2G38010, AT2G38180, AT2G38660, AT2G39490, AT2G39500, AT2G39610, AT2G39640, AT2G39690, AT2G39790, AT2G40120, AT2G40230,
AT2G40270, AT2G40390, AT2G40640, AT2G41360, AT2G41710, AT2G41945, AT2G42388, AT2G42390, AT2G43140, AT2G43180, AT2G43255, AT2G43450, AT2G43860, AT2G44000, AT2G44320, AT2G44798, AT2G45500, AT2G46060, AT2G46170, AT2G46200, AT2G46490, AT2G46787, AT2G46915, AT2G47010, AT3G01311,
AT3G01313, AT3G01316, AT3G01360, AT3G01570, AT3G01572, AT3G01580, AT3G01960, AT3G01980, AT3G02120, AT3G02450, AT3G02460, AT3G02650, AT3G02840, AT3G03080, AT3G03240, AT3G03570, AT3G03620, AT3G03790, AT3G05320, AT3G05425, AT3G05430, AT3G05500, AT3G05540, AT3G05675, AT3G06019,
AT3G06620, AT3G07090, AT3G07250, AT3G07260, AT3G07273, AT3G07710, AT3G08680, AT3G08750, AT3G09030, AT3G09340, AT3G09480, AT3G09500, AT3G09595, AT3G09975, AT3G09980, AT3G10030, AT3G10035, AT3G10116, AT3G10415, AT3G10430, AT3G10440, AT3G11310, AT3G11490, AT3G11770, AT3G12850,
AT3G12860, AT3G13030, AT3G13120, AT3G13150, AT3G13223, AT3G13224, AT3G13600, AT3G13670, AT3G14205, AT3G14280, AT3G14390, AT3G14670, AT3G15040, AT3G15250, AT3G15260, AT3G15395, AT3G15590, AT3G16432, AT3G16510, AT3G16712, AT3G16740, AT3G17370, AT3G17380, AT3G17410, AT3G17998,
AT3G18310, AT3G18880, AT3G19780, AT3G19910, AT3G19970, AT3G20280, AT3G20362, AT3G20365, AT3G20490, AT3G20920, AT3G20978, AT3G20980, AT3G21790, AT3G21910, AT3G22142, AT3G22250, AT3G22421, AT3G22670, AT3G22980, AT3G23390, AT3G23600, AT3G23700, AT3G24000, AT3G24068, AT3G24180,
AT3G24820, AT3G24830, AT3G25030, AT3G25099, AT3G25233, AT3G25720, AT3G25790, AT3G26010, AT3G26612, AT3G26630, AT3G26730, AT3G27140, AT3G27220, AT3G27230, AT3G27600, AT3G27860, AT3G27880, AT3G28190, AT3G28430, AT3G28490, AT3G28550, AT3G28620, AT3G28956, AT3G28958, AT3G29130,
AT3G29375, AT3G29450, AT3G30320, AT3G30456, AT3G30730, AT3G30841, AT3G31051, AT3G32960, AT3G43110, AT3G44006, AT3G44330, AT3G44510, AT3G44570, AT3G44690, AT3G44755, AT3G45090, AT3G45210, AT3G45242, AT3G45245, AT3G45540, AT3G45580, AT3G45660, AT3G45851, AT3G46070, AT3G46600,
AT3G46990, AT3G47070, AT3G47120, AT3G47130, AT3G48030, AT3G48060, AT3G48570, AT3G49055, AT3G49307, AT3G49520, AT3G49540, AT3G49550, AT3G49744, AT3G50020, AT3G50170, AT3G50210, AT3G50373, AT3G50550, AT3G50640, AT3G50910, AT3G51075, AT3G51510, AT3G51720, AT3G52565, AT3G52570,
AT3G52870, AT3G52920, AT3G53065, AT3G53440, AT3G53470, AT3G53580, AT3G53740, AT3G53810, AT3G53960, AT3G54625, AT3G55870, AT3G57157, AT3G57630, AT3G57680, AT3G57750, AT3G57980, AT3G58110, AT3G58220, AT3G58230, AT3G58290, AT3G58430, AT3G58900, AT3G59160, AT3G59210, AT3G59845,
AT3G59890, AT3G59910, AT3G60070, AT3G60080, AT3G60260, AT3G60490, AT3G60540, AT3G61180, AT3G61290, AT3G61678, AT3G61680, AT3G61800, AT3G61962, AT3G62380, AT3G62930, AT3G62940, AT4G00238, AT4G00500, AT4G00520, AT4G00525, AT4G00590, AT4G01328, AT4G01575, AT4G02180, AT4G02210,
AT4G02220, AT4G02840, AT4G03250, AT4G03380, AT4G03450, AT4G03505, AT4G03965, AT4G04360, AT4G04972, AT4G05340, AT4G07675, AT4G09360, AT4G09520, AT4G09940, AT4G10400, AT4G10500, AT4G10730, AT4G10815, AT4G10870, AT4G10880, AT4G10890, AT4G11100, AT4G11190, AT4G11355, AT4G11750,
AT4G11990, AT4G12065, AT4G12070, AT4G13030, AT4G13110, AT4G13580, AT4G13968, AT4G14385, AT4G14390, AT4G14490, AT4G14500, AT4G15053, AT4G15630, AT4G15640, AT4G15650, AT4G15680, AT4G15690, AT4G15840, AT4G16230, AT4G16355, AT4G16360, AT4G16475, AT4G16530, AT4G16630, AT4G16650,
AT4G16695, AT4G16745, AT4G17350, AT4G17390, AT4G17410, AT4G17612, AT4G17620, AT4G17680, AT4G17718, AT4G17720, AT4G17960, AT4G18220, AT4G18372, AT4G18375, AT4G18740, AT4G18870, AT4G18930, AT4G19010, AT4G19160, AT4G19180, AT4G19190, AT4G19390, AT4G19430, AT4G19770, AT4G19800,
AT4G20290, AT4G20310, AT4G20350, AT4G20700, AT4G21895, AT4G22610, AT4G22840, AT4G22850, AT4G23000, AT4G23970, AT4G25940, AT4G26280, AT4G26670, AT4G26820, AT4G26960, AT4G26980, AT4G27090, AT4G27250, AT4G27700, AT4G27870, AT4G27875, AT4G28430, AT4G28440, AT4G28480, AT4G29250,
AT4G29360, AT4G29370, AT4G29790, AT4G30040, AT4G30240, AT4G31130, AT4G32265, AT4G32342, AT4G32350, AT4G32700, AT4G32785, AT4G32790, AT4G33370, AT4G33490, AT4G33770, AT4G34310, AT4G34500, AT4G34670, AT4G35750, AT4G35870, AT4G35880, AT4G36270, AT4G36640, AT4G36850, AT4G37090,
AT4G37180, AT4G37225, AT4G37235, AT4G37250, AT4G37560, AT4G38060, AT4G38070, AT4G38290, AT4G38340, AT4G38980, AT4G39050, AT4G39810, AT4G39880, AT4G39986, AT5G01130, AT5G01320, AT5G01440, AT5G02021, AT5G02080, AT5G02180, AT5G02280, AT5G02760, AT5G02890, AT5G02960, AT5G02970,
AT5G03030, AT5G03060, AT5G03110, AT5G03330, AT5G04120, AT5G05070, AT5G05240, AT5G05365, AT5G05570, AT5G05790, AT5G05795, AT5G05985, AT5G06350, AT5G06440, AT5G06670, AT5G06890, AT5G07572, AT5G07710, AT5G07730, AT5G08360, AT5G08391, AT5G09300, AT5G09310, AT5G09443, AT5G09450,
AT5G09620, AT5G09910, AT5G10340, AT5G10745, AT5G11080, AT5G11290, AT5G11416, AT5G11480, AT5G11490, AT5G11600, AT5G12010, AT5G13090, AT5G13720, AT5G13760, AT5G13950, AT5G14390, AT5G15320, AT5G15940, AT5G16130, AT5G16410, AT5G16420, AT5G16590, AT5G16940, AT5G16950, AT5G17340,
AT5G18190, AT5G18250, AT5G18362, AT5G18730, AT5G18750, AT5G18940, AT5G19340, AT5G19840, AT5G20190, AT5G20447, AT5G20670, AT5G20790, AT5G20885, AT5G21080, AT5G21090, AT5G22890, AT5G23490, AT5G23590, AT5G23600, AT5G23640, AT5G23650, AT5G23710, AT5G24460, AT5G25000, AT5G25050,
AT5G25080, AT5G25300, AT5G25500, AT5G25930, AT5G26250, AT5G26290, AT5G26610, AT5G26622, AT5G26800, AT5G26840, AT5G26990, AT5G27290, AT5G27300, AT5G27530, AT5G27770, AT5G28150, AT5G28300, AT5G28442, AT5G28740, AT5G32450, AT5G35230, AT5G35740, AT5G35970, AT5G36190, AT5G37270,
AT5G37410, AT5G37420, AT5G37430, AT5G37460, AT5G37667, AT5G37670, AT5G37690, AT5G37790, AT5G37890, AT5G37920, AT5G38270, AT5G38390, AT5G38396, AT5G38570, AT5G38820, AT5G39240, AT5G39390, AT5G39410, AT5G39430, AT5G39471, AT5G40270, AT5G40910, AT5G41120, AT5G41320, AT5G41614,
AT5G41850, AT5G42060, AT5G42370, AT5G42470, AT5G42610, AT5G42770, AT5G42825, AT5G43950, AT5G44040, AT5G44050, AT5G44585, AT5G44690, AT5G44705, AT5G44720, AT5G44970, AT5G45020, AT5G45230, AT5G45560, AT5G45640, AT5G46170, AT5G46230, AT5G46610, AT5G46810, AT5G46871, AT5G46915,
AT5G47430, AT5G47435, AT5G47490, AT5G47740, AT5G47900, AT5G47980, AT5G48270, AT5G48440, AT5G48550, AT5G48835, AT5G49200, AT5G49210, AT5G50000, AT5G50136, AT5G50140, AT5G50423, AT5G50990, AT5G51110, AT5G51260, AT5G51570, AT5G51590, AT5G51630, AT5G51730, AT5G51780, AT5G52550,
AT5G52552, AT5G52882, AT5G53045, AT5G53048, AT5G53150, AT5G53310, AT5G53360, AT5G53910, AT5G54010, AT5G54820, AT5G54890, AT5G55210, AT5G55510, AT5G55800, AT5G55830, AT5G56160, AT5G56200, AT5G56325, AT5G56440, AT5G56670, AT5G56790, AT5G56920, AT5G57210, AT5G57310, AT5G57700,
AT5G57710, AT5G59600, AT5G59850, AT5G59945, AT5G60963, AT5G60964, AT5G61100, AT5G61260, AT5G61310, AT5G61390, AT5G61400, AT5G61540, AT5G62510, AT5G62560, AT5G62730, AT5G62820, AT5G62900, AT5G63070, AT5G63120, AT5G63130, AT5G64160, AT5G64500, AT5G64690, AT5G64735, AT5G65015,
AT5G65495, AT5G65900, AT5G66050, AT5G66052, AT5G66940, AT5G66985, AT5G67150, AT5G67390, AT5G67510, AT5G67540, AtATG18a, ATCSLB05, ATG18C, ATG3, ATK4, ATL2, ATML1, ATMRK1, ATSPS4F, ATSYTF, ATTRX4, AXR3, AZG1, B120, BCAT-2,
BCAT7, BFT, BGAL12, BLH4, BMY3, BOU, BT3, BXL2, BZIP28, BZIP34, bZIP5, CAD1, CAF1, CaS, CB5-E, CBL1, CBL6, CCA1, CDC48, CDS2, CDS5, CEG, CF9, ChiC, CHL,
CHUP1, CHX23, CHX3, CIPK19, CIPK23, CK1, CLE2, CLL2, CLPR4, CMT2, COL3, COR413IM1, CP33, CPK14, CPK21, CPSUFE, CRCK1, CRF1, CRF4, CRF8, CRK12, CRSH, CRTISO, CTEXP, CUL1,
CYCD3;2, CYP704A2, CYP705A18, CYP705A6, CYP709B1, CYP714A1, CYP71B35, CYP72A9, CYP84A4, CYP86A2, CYP94B1, CYP96A8, CYS1, DCP5-L, DEG15, DGAT2, DGD2, DGK4, DHS, DRD1, DSS1(I), DSS1(V), DUR3, DUT1, DWA1,
E1 ALPHA, ECA4, ECR1, ECT1, ECT5, ECT6, ECT7, EDA30, EDA5, EDR2, EEL, EGL3, EICBP.B, EIF2 ALPHA, EIF4B2, EMB1444, EMB1873, EMB2107, EMB2296, emb2394, EMB2799, EME1B, EML1, ENODL10, ENODL22,
ENODL6, ENP, ENT7, ER, ERD5, ERF1, ETP1, EXO70G1, EXPA8, EXPB3, FAAH, FAC19, FAP2, FBA2, FBA8, FDM1, Fes1A, FEZ, FH, FKBP12, FKBP15-1, FLA18, FLA20, FLD, FLP1,
FMN/FHY, FRS7, FSD3, FTRA2, FTSH12, FYPP3, GAD5, GAE3, GALK, GATA10, GATA14, GATA6, GAUT12, GCP2, GDH3, GDU7, GER1, GH9B13, GLIP6, GLN1;4, GLR3.4, GLU2, GolS3, GPP1, GR-RBP5,
GRF11, GRIK1, GSR 1, GSTF10, GSTZ2, GUS1, GYRA, HAG2, HAK5, HB52, HBP5, HCF153, HD2B, HDA08, HEXO2, HHP4, HMT2, HSI2, HTA7, IAA19, IDH2, IGPD, ILL1, IMPA-2, IMS2,
INH3, INT3, IPK2a, IRT1, J8, KCS17, KOM, KUP3, LAC13, LACS6, LCR17, LCR37, LCR53, LFR, LFY, LHCA1, LHCA4, LHCB4.1, LHT1, LIF2, LIN2, LIS, LNO1, LOH1, LRX2,
LST8-2, LUL3, LYM3, LZF1, MAB1, MAC5A, MAG1, MAKR5, MAPKKK21, MBF1C, MCC1, MED21, MED31, MEE39, MEF20, MES16, MGD2, MGDC, MGT2, MIOX5, MIR156g, MIR157c, MIR158a, MIR162a, MIR169f,
MIR399a, MIR403, MIR472, MIR778, MIR827, MIR833a, MIR835, ML5, MLO2, MLO9, MS2, MT1B, MTM2, MUB2, MUB5, MYB119, MYB12, MYB82, MYB84, NAC006, NAC042, NAC062, NAC13, NAGS2, NAI2,
NAKR2, NAP57, NAS1, NDA2, NDC1, NF-YA5, NF-YA7, NF-YB12, NF-YC9, NFXL1, NHL8, NIP3;1, NIT1, NIT4, NLP7, NOI, NOP10, NPC4, NPY4, NRAMP2, NRPB8A, NRT1.6, NRT1.8, NTRB, NUDT24,
NUDT8, NUDX23, OPR2, OPT1, OPT2, OPT9, OTP43, OTP82, PAE2, PAO1, PAP11, PAP14, PAP17, PAP19, PAP24, PAP28, PAP5, PAP6, PAPS2, PATL2, PCL1, PCS2, PDCB5, PDIL5-3, PDLP4,
PELPK1, PEPC1, PERK8, PEX3-1, PFA-DSP3, PFA-DSP4, PGIP2, PGK, PGSIP2, PHO2, PHS1, PHT4;1, PHT4;3, PHYC, PIA1, PIN1AT, PK1, PLA2-BETA, PLC5, PLDALPHA2, PLDP2, PME1, PMEI5, PNC2, PP2-B1,
PP2C5, PP2C74, PP2CG1, PPa2, PPC2, PPCK2, PRA1.A2, PRA1.H, PRORP1, PRR9, PRXQ, PSAD-2, PSAH-1, PTEN1, PTR1, PTR6, PUB23, PUP4, PUP7, PUP9, PUT4, RAB11c, RAB7A, RAD23A, RALFL2,
RAP2.2, RBCS3B, RBL1, RBP47C, RDR6, REM1, RHA1B, RIC1, RIN4, RL1, RLK, RLK1, RLK4, RLK902, RLP29, RLP3, RLP45, RLP55, RMV1, RNS1, ROC5, RPL27AB, RPL3P, RPS18C, RS31a,
RSH3, RSL2, RSW10, RTFL4, RTM1, RTM3, RUP2, RVE8, SAG12, SAG18, SAL2, SAR1, SAUL1, SAUR27, SAUR28, SAUR68, SBH1, SCPL12, scpl23, SCPL49, SCPL9, SDE5, SDG40, SDR4, SEC8,
SEN1, SEOa, SEP2, SEP4, SHA1, SHL1, SIGE, SIR, SIRANBP, SK32, SK41, SKL2, sks3, SLAH4, SLD2, SmD3, SMP2, SMZ, SNF7.1, SNRK2.2, SNRK2.3, SNX2b, SOT17, SPA2, SPD1,
SPP, SPX1, SPX4, SRC2, SRG3, STH, STP2, STZ, SUFE2, SUVH4, SYNC1, SYP23, SYP41, SYP61, SYTA, TAF4B, TAS1C, TAS2, TBL18, TBL2, TBL35, TBL42, TBL45, TBP1, TCP12,
TDX, TED4, TET5, TGA3, TIP1;3, TMT2, TMT3, TPP, TPS4, TRH1, TRIP-1, TRM30, TT16, TTL, TUB2, U2AF35B, U2B'', UCH3, UDG4, UGLYAH, UGT72E2, UGT84A3, UPL6, UPS1, UREG,
USP, UTr7, VAB1, VDAC2, VEL3, VLN2, VLN5, VPS20.1, VPS28-1, VPS28-2, VSP2, VTI13, WIH1, WR3, WRKY45, WRKY55, XBAT35, XIG, XPL1, XTH12, XTH28, YLMG2, YSL2, YSL7, ZAT,
ZIP5, ZKT
